positive regulation of potassium ion transmembrane transport
Canis lupus familiaris, Gene Ontology annotations

Any process that activates or increases the frequency, rate or extent of potassium ion transmembrane transport.

Identifier: GO:1901381
Synonyms: positive regulation of potassium ion membrane transport; up regulation of potassium ion transmembrane transport; up-regulation of potassium ion transmembrane transport; upregulation of potassium ion transmembrane transport
Parent terms: is a positive regulation of potassium ion transport; is a regulation of potassium ion transmembrane transport; is a positive regulation of cation transmembrane transport
Regulates: positively regulates potassium ion transmembrane transport
Child terms with annotated genes: positive regulation of potassium ion import across plasma membrane (4); positive regulation of potassium ion export across plasma membrane (1)
Aspect: biological process
Evidence codes: IEA electronic annotation

Genes annotated directly: involved in, IEA (5):
AKAP6, AMIGO1, KCNE5, KCNQ1, KCNH2

Further genes annotated to more specific terms (5):
- WNK4 (WNK lysine deficient protein kinase 4)
- KCNIP2 (potassium voltage-gated channel interacting protein 2)
- WNK1 (WNK lysine deficient protein kinase 1)
- ATP1B1 (ATPase Na+/K+ transporting subunit beta 1)
- WNK2 (WNK lysine deficient protein kinase 2)
